acute myeloid leukemia (part 2 of 3)
Mus musculus, Rat Genome Database disease ontology annotations

A myeloid leukemia that is characterized by the rapid growth of abnormal white blood cells that accumulate in the bone marrow and interfere with the production of normal blood cells.

Identifier: DOID:9119
Synonyms: acute myeloblastic leukaemia; acute myeloblastic leukemia; acute myeloblastic leukemias; Acute Myelocytic Leukemia; Acute Myelocytic Leukemias; acute myelogenous leukaemia
Parent terms: is a myeloid leukemia
Child terms with annotated genes: acute promyelocytic leukemia (63); childhood acute myeloid leukemia (1); acute erythroid leukemia (13); acute myelomonocytic leukemia (7); acute megakaryocytic leukemia (25); acute monocytic leukemia (3); Familial Platelet Disorder with Associated Myeloid Malignancy (3); Therapy-related Acute Myeloid Leukemia (4); Familial Erythroleukemia (1); Monosomy 7 Myelodysplasia and Leukemia Syndrome (1)
Evidence codes: EXP inferred from experiment; IAGP association of genotype and phenotype; IDA direct assay; IMP mutant phenotype; ISO sequence orthology

Genes annotated directly, continued:
- Rab3gap2 (RAB3 GTPase activating protein subunit 2): ISO from ClinVar PMID:25741868
- Hsd17b4: ISO from ClinVar PMID:25741868
- Cd44: ISO from ClinVar; ISO from CTD PMID:23098472
- Sik1: ISO from ClinVar PMID:25741868
- Ncoa2: ISO from ClinVar; ISO PMID:12676584
- Sf3b1: ISO from ClinVar PMID:25741868
- Ago3: ISO from ClinVar PMID:28492532
- Gpi1: ISO from ClinVar PMID:25741868; ISO PMID:6589021
- Btg1: disease progression, ISO PMID:15449376
- Exo1: ISO from ClinVar PMID:28492532
- Csf3r: IMP PMID:21911095; ISO from ClinVar PMID:23604229 | disease progression, ISO PMID:24746896 | susceptibility, ISO PMID:9001427
- Itgb3: IMP PMID:23770013 | treatment, ISO PMID:23770013
- Pdgfrb: ISO from ClinVar PMID:25741868
- Enah: ISO from CTD PMID:26237430
- Dnmt3b (DNA methyltransferase 3B): ISO PMID:11222358 | disease progression, ISO PMID:23251566 | susceptibility, ISO PMID:16194411; ISO PMID:24069326
- Diaph3: ISO from ClinVar PMID:25741868
- Vars2: ISO from ClinVar PMID:28492532
- Dnah9: ISO from ClinVar PMID:25741868
- Nat2: susceptibility, ISO PMID:21888617
- Cbl (Cbl proto-oncogene): ISO from ClinVar | disease progression, ISO PMID:22131879
- Arid4a: IAGP from MouseDO; ISO from ClinVar
- Itch (itchy, E3 ubiquitin protein ligase): ISO from ClinVar PMID:25741868
- Fbn2 (fibrillin 2): ISO from ClinVar PMID:25741868
- Mttp: ISO from ClinVar PMID:25741868
- Ccna1: ISO from ClinVar; ISO PMID:10068680
- Gtf2i: ISO from CTD PMID:18206229
- Lrp5: ISO from ClinVar PMID:15024691
- Xpc (xeroderma pigmentosum, complementation group C): ISO from ClinVar PMID:18414213; ISO from ClinVar PMID:25741868
- Piezo1: ISO from ClinVar PMID:25741868
- Cdkn2a: ISO PMID:11697625 | disease progression, ISO PMID:11064355
- Phyh: ISO from ClinVar PMID:14974078
- Snx10 (sorting nexin 10): ISO from ClinVar PMID:25741868
- Pde4b: ISO from CTD PMID:17330099
- Ccnd2: ISO from CTD PMID:27798625
- Ptpn11: ISO from CTD PMID:27992414
- Lig4: ISO from ClinVar PMID:28492532
- Zfyve26: ISO from ClinVar PMID:25741868
- Dnah11: ISO from ClinVar PMID:24033266
- Tnfsf10: ISO from ClinVar; ISO from CTD PMID:12780785
- Utp4: ISO from ClinVar PMID:28492532
- Tfg: ISO from ClinVar PMID:25741868
- S100a8: ISO from CTD PMID:21971985
- Erg: ISO from ClinVar; ISO from CTD PMID:19822134
- Abcg2 (ATP binding cassette subfamily G member 2 (Junior blood group)): disease progression, ISO PMID:26512967 | treatment, ISO PMID:12145683
- Ap4m1: ISO from ClinVar PMID:25741868
- Casp7 (caspase 7): ISO from CTD PMID:17330099
- Phka2: ISO from ClinVar PMID:17689125
- Fermt2: disease progression, ISO PMID:22391155
- Pcx: ISO from ClinVar PMID:28492532
- Mx1: ISO from ClinVar; ISO from CTD PMID:17330099
- Ntrk3: ISO from CTD PMID:29119387
- Cep63: ISO from ClinVar PMID:18414213
- Rnf13: ISO from ClinVar PMID:17576681
- Zbtb7a: ISO from CTD PMID:27798625
- Itga4 (integrin alpha 4): ISO from ClinVar PMID:25741868
- Ift172: ISO from ClinVar PMID:25741868
- Washc5: ISO from ClinVar PMID:25741868
- Spag1: ISO from ClinVar PMID:25741868
- Mtr: ISO from ClinVar PMID:25741868
- Myo15a: ISO from ClinVar PMID:28492532
- Hivep1: ISO from ClinVar PMID:28492532
- Trappc11: ISO from ClinVar PMID:17576681
- Rasgrp1: ISO from CTD PMID:21441929
- Nt5c3: ISO from ClinVar PMID:25741868
- Aco2: ISO from ClinVar PMID:25741868
- Abcc6: ISO from ClinVar PMID:25741868
- Ndrg1: ISO from ClinVar PMID:25741868
- Lrba: ISO from ClinVar PMID:25741868
- Ak2: ISO from ClinVar PMID:28492532
- Cd36 (CD36 molecule): ISO from ClinVar PMID:25741868
- Ercc1 (excision repair cross-complementing rodent repair deficiency, complementation group 1): ISO from ClinVar; ISO PMID:18604718; ISO PMID:21942242; 1 more | treatment, ISO PMID:16507781
- Anxa6: ISO from ClinVar; ISO from CTD PMID:17330099
- Ifi30 (interferon gamma inducible protein 30): ISO from ClinVar; ISO from CTD PMID:17330099
- Hgf (hepatocyte growth factor): ISO from CTD PMID:22683780
- Lyl1 (lymphoblastomic leukemia 1): ISO from CTD PMID:16094422
- Cpt1a: ISO from ClinVar PMID:25741868
- Rnaseh2c: ISO from ClinVar PMID:25500883
- Pex12: ISO from ClinVar PMID:15542397
- Atp1b1 (ATPase, Na+/K+ transporting, beta 1 polypeptide): ISO from CTD PMID:17330099
- Ccnd1: ISO from ClinVar; ISO PMID:22391157 | treatment, ISO PMID:21928377
- Pgm2: ISO from ClinVar PMID:25741868
- Pygm: ISO from ClinVar PMID:25741868
- Rac2: ISO from CTD PMID:35331739
- Mdm2: ISO from ClinVar | disease progression, ISO PMID:11064355
- Cfhr1: susceptibility, ISO PMID:26317246
- Nphp1: ISO from ClinVar PMID:25741868
- Cog6: ISO from ClinVar PMID:28492532
- Ccl2: ISO PMID:17822317 | treatment, IMP PMID:25382729
- Map4: ISO from ClinVar PMID:25741868
- Nos3: disease progression, ISO PMID:24684492
- Pgap1: ISO from ClinVar PMID:24784135
- Rars2: ISO from ClinVar PMID:25741868
- Txnrd2: ISO from ClinVar PMID:16199547
- Itga2b: ISO from ClinVar PMID:25741868
- Jak3: ISO from ClinVar PMID:28492532
- Pim2 (Pim2, proto-oncogene, serine/threonine kinase): ISO from CTD PMID:19458359
- Alas2: ISO from ClinVar PMID:25741868
- Bcl2l1: severity, ISO PMID:11410409
- Nus1: ISO from ClinVar PMID:28492532
- Jak2: ISO from OMIM; ISO from CTD PMID:16247455
- Pms2 (PMS1 homolog2, mismatch repair system component): ISO from ClinVar PMID:28492532
- Tsc1: ISO from ClinVar PMID:25741868
- Mylk3: ISO from ClinVar PMID:25741868
- Wdr36: ISO from ClinVar PMID:28492532
- Runx1t1: ISO from ClinVar; ISO from CTD PMID:18206229
- Cd9: ISO from CTD PMID:17330099
- Cnr2: ISO from CTD PMID:15039279
- Tet2: ISO PMID:23389918 | disease progression, ISO PMID:25200248
- Pdha1: ISO from ClinVar PMID:25741868
- Capn2: ISO from ClinVar; ISO from CTD PMID:17330099
- Il6: disease progression, ISO PMID:23357299 | treatment, ISO PMID:8892684
- Cntnap2: ISO from ClinVar PMID:18414213
- Sh3gl1: ISO from CTD; ISO from OMIM
- Ift81: ISO from ClinVar PMID:25741868
- Sec23b: ISO from ClinVar PMID:26522472
- Abcb6: ISO from ClinVar PMID:25741868
- Trp53: EXP from CTD PMID:25822087; ISO from ClinVar PMID:10089074; ISO from ClinVar PMID:10802655; 4 more | disease progression, ISO PMID:24836762; ISO PMID:25412846 | treatment, ISO PMID:25573287
- Tnfaip3: ISO from ClinVar PMID:25741868
- Chic2: ISO from CTD; ISO from OMIM
- Gsr: ISO PMID:24191316
- Pot1a: ISO from ClinVar PMID:25741868
- Vhl: ISO from ClinVar PMID:17024664
- Lck: ISO from ClinVar PMID:25741868
- Kdm6a: ISO from ClinVar PMID:18414213
- Nup214: ISO from CTD; ISO from OMIM
- Gsn: ISO from ClinVar PMID:25741868
- Cpt2: ISO from ClinVar PMID:10090476
- Tfpi2: ISO PMID:22052167
- Aldh7a1: ISO from ClinVar PMID:25741868
- C8a: ISO from ClinVar PMID:28492532
- Sil1: ISO from ClinVar PMID:25741868
- Egf: ISO from ClinVar PMID:25741868
- Srsf4: ISO PMID:22722453
- Ehmt2: ISO from CTD PMID:24532712 | disease progression, IMP PMID:24532712
- Slc3a1: ISO from ClinVar PMID:25741868
- Brd2: ISO from ClinVar PMID:28492532
- Samhd1: severity, ISO PMID:30474474
- Actn4: ISO from ClinVar PMID:25741868
- Trappc9: ISO from ClinVar PMID:25741868
- Plcb1: severity, ISO PMID:20516454
- Slc17a5: ISO from ClinVar PMID:25741868
- Fas: ISO from CTD PMID:7579353; ISO PMID:8870373 | susceptibility, ISO PMID:12907599

Genes annotated directly: ISO from ClinVar (4263):
Btn2a2, Wdr7, Pld3, Gys2, Rufy3, Pard6b, Snx5, Pgm2l1, Ext2, Igfn1, Smco4, Stil, Stxbp5l, Nup153, Muc1, Tst, Syt15, Atad2, Prpf4b, Rft1, Coa8, Adck5, Itgb6, Iars2, Trpv1,
Krit1, Itpr3, Qtrt2, Hotairm1, Xpo7, Rell1, Dlg2, Padi6, Slc71a2, Rap1b, Naa35, Tmem144, Ankrd55, Tc2n, Zbtb18, Slc7a6, Ccdc78, Slc14a1, Ulk2, Kif18b, Phf8, Rasa3, Fnip1, Dgkd, Ubxn8,
Sdad1, Mc2r, Spag5, Sde2, Stk17b, Atp10a, Sit1, Dcp2, Ube2w, Unc13d, Pigb, Dcaf11, Pabpc1l, Vps41, Alg13, Ajuba, Impg2, Zfp524, Dock9, Septin6, Mapk13, Prdm10, Ankar, Dhx34, Pabpc4l,
Tial1, Cpa4, Dync1h1, Xrcc5, Zfand3, Mfng, Ippk, Rcor1, Arhgef3, Setx, Smurf2, Bambi, Col5a1, Tfec, Cd47, Neurl4, Msh4, Shoc1, Uty, Tmco1, Bid, Ccdc9b, Narf, Gab3, Drc8,
Sesn2, Lrrc34, Hs1bp3, Edem3, Sphk2, Eif4g1, Spmap2l, Fdft1, Iqcn, Sorbs2, Ecpas, Mapk7, Gan, Dlg5, Wdr43, Cep57, Wars1, Med15, Apba2, Rasal3, Rnf157, Diaph2, Gipc2, Ero1b, Zzef1,
Mical3, Il6st, Smyd3, Foxj3, Arf1, Anpep, Phip, Tmtc2, Map3k6, Snx27, Asb13, Scube1, Tox4, Psma4, Degs1, Cdk8, Vav2, Flna, Cfap43, Cdc45, Slc11a1, Dus3l, Rara, Cyp2s1, Frmd5,
Dhx38, Grin2c, Ctnnal1, Rad54l, Myo1c, Usp53, Zc3h12c, Gpr180, Aftph, Slc12a4, Pip5k1b, Lyplal1, Tamm41, Mcur1, Bzw2, Cntln, Otud4, Gdap2, Ephb2, Gp6, Cpeb3, Rc3h1, Dnaaf9, Plxna4, Gtf2h3,
Hsd17b7, Ppp2r3a, Snx16, Mppe1, Thumpd3, Ptgis, Sox13, Wbp2nl, Wdr27, Rlig1, Fyttd1, Krr1, Trim14, Ssx2ip, Arpp21, Slc45a3, Ddo, Mcts1, Acvr1c, Rac1, Dimt1, Ncoa5, Hgs, Cryba1, Mpp4,
Tmem87b, Plekhh2, Saxo4, Stt3b, Eprs1, Rgs22, Camkmt, Fbxl18, Lrpprc, Pola2, Igf2r, Txndc11, Adam17, Ganc, Gm39501, Vbp1, Suds3, Kndc1, Chd4, St3gal4, Il12rb2, Ficd, Ctnna3, Ptpn9, Zfyve9,
Nsun6, Sntg1, Alox8, Homer1, Opa1, Arl5b, Rpsa, Bms1, Reps2, Hmgxb3, Actn2, Tnk2, Alkal1, Irag2, Ciz1, Mknk2, Bud13, Myo18a, Tbcd, Prrc2a, Fbxo25, Lime1, Ctnnbl1, Gatad2b, Hc,
Hck, Ppp4r3b, Ppp6c, Pls1, Dhx37, Fryl, Slc38a9, Mlx, Golga2, Shank3, Vamp4, Ttc39b, Mfap4, Slc39a8, Fbxl2, Slco3a1, Rasa2, Atp2b1, Kctd10, Pgap6, Atp6v0b, Prss57, Sertm2, Synrg, Nosip,
Atp7a, Tspan2, Ppp1r9a, Nlrc5, Gnat2, Atr, Nf2, Lmf1, Zdhhc13, Tmub2, Arhgap20, Zfp638, Mtmr6, Usp20, Stx12, Vwce, Rpl35, Slc39a9, Nup54, Supt6, Lsm8, Cep250, Trub1, Pip5k1a, Dgkh,
Ncoa3, Armc9, Ciao2b, Dera, Suz12, Cnep1r1, Syt11, Rusc2, Usp45, Trim25, Gga3, Appl2, Trip12, Tspan14, Tmem192, Stim2, Obscn, Birc6, Zc3h18, Eml6, Bst1, Cacna1i, Smc2, Gart, Tenm4,
Spef2, Vrk1, Spata20, Cnot10, Rps6ka5, Zfand4, Tars1, Plxna3, Zbtb44, Pkib, Xrcc4, Ltap1, Adat1, Mapkap1, Kif26a, Smc1b, Ddx6, Syne2, Cnot4, Pacc1, Slc38a4, Etv5, Recql5, Il3ra, Ift52,
Vps26a, Foxred1, Cpne7, Klhl24, Cdh2, Mrpl58, Cacng1, Tmem164, Dock2, Parp2, Smc3, Stx3, Lcn6, Bmp5, Nol8, Luzp2, Pde4d, Ppp3ca, Tra2b, Fgl1, Dpy19l4, Lamp3, Il2rb, Atxn7, Tmem184c,
Nkain2, Eif3b, Cdk12, Strap, Proca1, Aebp2, Limk2, Eya3, Sub1, Hint3, Cpsf2, Rbm47, Sema4d, Tgm1, Mrps30, Ndufs5, Drc7, Ncs1, Tjp3, Rhobtb1, Cadm3, Hsd17b13, Aspg, Lrrk1, Jakmip1,
Dner, Npl, Txlnb, Pik3cb, Mvb12b, Snx17, Phc3, Zfp212, Pstpip2, Pdcd4, Mtcl2, Tpk1, Tbc1d15, Sirt1, Dnah1, Fxr1, Frem3, Dnajb6, Maco1, Relch, Aurkb, Zfp422, Tlk2, 2610028H24Rik, Cul7,
Slc39a10, Vgll3, Golt1b, Ttc24, Spmap2, Map3k15, Ptafr, Dmtn, Cenpe, Plek, Slc43a1, Mrgbp, Srpra, Qtgal, Kdm2a, Jak1, Wipi2, Nln, Glipr1, Entpd6, Zfp628, Prkcsh, Zfp770, Nup62cl, Cep192,
Supv3l1, Ankfy1, Lcn3, Rreb1, Rab2b, Mrps35, Kirrel2, Ccdc146, Tmc8, 2310033P09Rik, Ccng1, Phlpp1, Krt77, Park7, Cdkl5, Atp9a, Fgd1, Noazfp, Arfgap3, Slc4a8, Marveld2, Esr1, Mrpl28, Slc23a1, Dgat2,
Plk3, Baiap2, Piwil2, Ubap1, Larp1b, Gfm2, St18, Zfp143, Orc1, Alms1, Polr1a, Parn, Kctd15, Lmtk2, Hes7, Cd8b1, Caln1, Tnfsf4, Cfap68, Megf6, Pbx2, Rngtt, Stat6, Trim26, Pde1b,
Mbtps2, Rgs3, Cfap46, Trappc8, Parp8, Zfp648, Herc1, Ncoa7, Slc49a4, Stau2, Tecpr2, Ttc23, Ube2d3, Macf1, Col11a2, Ankrd12, Ing4, Rnf2, Cracd, Ythdc2, AI467606, Srgap3, Ccdc3, Agpat3, U2af2,
Ankdd1a, Crocc, Xpo1, Rnf149, Bicral, Donson, Fam13b, Pwp1, Srrt, Meis1, H2-Pa, E2f1, Nrde2, Mtnap1, Zfp316, Zfp235, Psmd14, Ube3c, Mettl17, Tiprl, Rgma, Ehmt1, Parp4, Ppip5k2, Prkar2b,
Fzd3, Nfatc1, Mtdh, Atxn10, Zfp607a, Ankrd44, Prdm2, Cltc, Khdc4, Actr10, Adss2, Plpbp, Hnrnpul1, Sin3b, Mkln1, S1pr3, Rpain, A4gnt, Usf3, Pgpep1, Dnaaf5, Dip2b, Rabgap1, Pdcd6ip, Fhip2a,
Rchy1, 2700049A03Rik, Abi1, Odf2, Apex1, Stmp1, Zfp72, Dnajb14, Gpld1, Gmpr, Ano6, Msn, Bltp3b, Sipa1l1, Slc4a11, Ano3, Ksr1, Abhd2, Ubn2, Bcl9, Syce1l, Banp, Grin3b, Msi2, Eif4e,
Tram1, Pafah1b1, Xiap, Sec14l2, Bmal1, Tk2, Ctc1, Tg, Rp1l1, Rarb, Fam149b, Spata6l, Rapgef1, Tmbim4, Rexo2, Zfp740, Pglyrp1, Trim41, Smchd1, Mob1b, Chd5, Nt5dc3, Igbp1, Slc26a2, Pik3r1,
Serpini2, Zmym1, Vill, Usp24, Prpf39, Fes, Nhlrc3, Dnal1, Stom, Arrb1, Evc2, Numb, Psen1, Atp2a2, Epb41l4a, Xrcc6, Papola, Itgax, Rxrb, Cdkal1, Nol10, Adgra2, Eif4a2, Extl3, Nedd9,
Zc3hav1, Ino80d, Rnf216, Wbp11, Tfap4, Cblb, Dctn2, Tacc3, Ric3, Aknad1, Plekha1, Gns, Mcm9, Chd8, Ntng2, Htt, Ctsb, Smcp, Saxo6, Zfand5, Golm2, Zfp764l1, Stag2, Hyou1, Dcun1d5,
Pdzd2, Icam2, Ankmy1, Gnl3, Pcyt2, Lpar4, Stk38, Coq2, Ripk1, Cd2ap, Haus5, Ercc6l2, Tet1, Iars1, Ybx3, Ntaq1, Aff2, Lhfpl1, Tbk1, Gpa33, Zbtb43, Spatc1l, Xpnpep3, Syngr2, Kif2c,
Nsmce2, Hdac4, Tubg1, Stoml3, Vps52, Atp2c1, Add1, Ppargc1a, Tep1, Apbb2, Pm20d2, Miga2, Rassf2, Ylpm1, Ilf2, Ccdc191, Usp12, Mfsd12, Rab3ip, Polg, Dbr1, Wdsub1, Togaram1, Gps1, Tm9sf1,
Xpa, Nnt, Rps12, Zfp646, Nlrp5, Ap3s1, Ptk7, Irak4, Caps2, Clptm1, Parp11, Zfp264, Fut8, Dscam, Cfap263, Map9, Unc50, Trmt9b, Golga4, Parpbp, Ptbp2, Asah1, Dgka, Ero1a, Aars1,
Stard9, Srrm1, Tmem131l, Qki, Nlrx1, Tmem14a, Entpd2, B3glct, Grb2, Fam110b, Rabepk, Smc1a, Snrpd1, Ncln, Nup210, Ifi44l, Faxc, Npepps, Ppp6r3, Vps50, Tex9, Jazf1, Rars1, Psmd4, Pus7,
Tle5, Flad1, Arid5b, Carmil3, Setbp1, Alg10, Hagh, Mr1, Efhc1, Srbd1, Cdk17, Cdadc1, Il5ra, Il1rapl1, Emsy, Nfatc2, Kcnq1, Kif22, Atrx, Polrmt, Mnd1, Cmas, Slco5a1, Slc9a8, Cacna2d4,
Abhd10, Aacs, Dhx33, Kitl, Apold1, Cyp20a1, Rgsl1, Ccdc14, Zfc3h1, Uck2, Ezh1, Relb, Fam114a1, Tgm3, Calu, Rpf2, Sec63, Mrpl39, Hpgds, Ddx46, Marchf5, Polr2b, Pex19, Plekhg4, Naa10,
Zbtb6, Nckap5, Pcsk5, Pcmtd1, Mtf1, Arsg, Rpl13, Atad5, Ahr, Plxnc1, Mms19, Nedd4, Tmem92, Atp8b1, Sgms1, Cldn6, Greb1, Btbd2, Inpp5e, Ube2d4, Snx13, Mib1, Pkd1l3, Rps25, Alkbh1,
Ccl17, Erbb2, Tube1, Ereg, Nat10, Ptprm, Kcnmb4, Greb1l, Plxnd1, Nutm1, Trim33, D16Ertd472e, Rlf, Akr1c6, Nup42, Spta1, S100a13, Ctdspl2, Atp23, Ccdc188, Rabep1, Gcn1, Wdhd1, Ppp4r1, Sytl1,
Coa6, Ldhd, Runx2, Rrp12, Trip6, Cdc42bpg, Xpo6, Nipa2, Usp32, Cox14, Adgrg3, Ddx55, Gtf2h1, Rabgap1l, Tstd3, Tmcc2, Hepacam2, Flt1, Hdac10, Tmem107, Mfsd1, Unc119b, Srsf11, Rtca, Pick1,
Vdr, G3bp1, Gclc, Hip1, Fam111a, Tasp1, Sall4, Adgrg2, Myof, Fcnb, Ccr8, Cpne9, Manea, Zmat1, Sel1l2, Tle1, Ppm1k, Osgin2, Ikzf2, Dennd5a, Parp9, Arhgef28, Rps3a1, Xkrx, Sez6,
Gxylt1, Sh3bgrl2, Wdr75, Tsc22d3, Ppp1r12b, Dnase1, Nphp4, Saxo5, Tra2a, Agpat5, Gpsm2, Aplf, Zbed5-ps, Rpl3, Cyfip1, Pmepa1, Otoa, Srgap1, Gcsh, Tagln, Cip2a, Mbip, Actb, Baz2b, Sec31a,
Gdpd4, Tex2, Ift20, Mtap, Tas2r103, Myo6, Palb2, Xylt2, Cdc42bpb, Kremen1, Prmt3, Naa16, Rab11fip2, Hipk2, Alg12, Tmem39a, Arhgap22, Ogfrl1, Zfp608, Lrrc1, Nup35, Adgrf3, Itpk1, Lrrc8a, Rpl12,
Adgrv1, Zfp385c, Pcnx1, Coro2a, Eea1, Ube3b, Tprg1, Aldh5a1, AI597479, Sesn3, Rgp1, Svopl, Ift43, Hspa8, Kcmf1, Acadm, Prdx3, 4933430I17Rik, Col14a1, Ptk2b, Spast, Cog1, Sun1, Tnxb, Rpl18a,
Myo1f, Utp18, Mrpl9, Itk, Wdr44, Decr2, Ccdc47, Eif3h, Gcc2, Taf4b, Eml3, Proser1, Ap1b1, Rrp9, Dnph1, Usp19, Cnot6, Gtf3c1, Cacna1a, Foxn3, Dcdc5, Sult1e1, Cgrrf1, Ndufa1, Uggt1,
Ipmk, Trabd, Mapk8, Calb2, Mrps10, Jmy, Chga, Pbx4, Rhbdl3, Actr5, Cyp2a5, Ostf1, Fgd2, Rtkn, Cd3g, Pik3c2a, Prr5, Tmem63a, Gnas, Pdrg1, Terb1, Lamc1, Qtrt1, Metap2, Plxna2,
Aff3, Slc25a24, Mypn, Arhgap33, Efcab6, Os9, Csgalnact1, Noa1, Lrp1, Mdn1, Ccdc61, Dgkg, Vwa8, Slc35f6, Adam32, St8sia4, Irf2, Ptcd3, Alox5, Plscr1, Pomt2, Xylt1, Plekha5, Fcgr2b, Smu1,
Aph1b, Fam13a, Rbm33, Ppp6r1, Dr1, Bmp2k, Serhl, Ankrd52, Upf3b, Dnm1l, Ppp3cc, Agfg1, Wscd1, Lrrc69, Cwf19l2, Tex46, Rcbtb1, Ska3, Hectd4, Tmem67, Lrch1, Pnisr, Mta1, Mettl25, Taf1a,
Yeats4, Sirpb1a, Vmn1r66, Aldh16a1, Tulp4, Fnip2, Zc3h3, Rsrp1, Ip6k2, Rexo5, Mideas, Il24, Aim2, Ino80e, Rfc1, Drc5, Lin7c, Serpinb6a, Spats2l, Mtch1, Acaca, Sectm1a, Casp9, Mbtd1, Col6a5,
Kpna3, Cab39l, Mgst1, Slc9d1, Luc7l, Wapl, Ptprh, Rpl32, Dapp1, Rxra, Slc24a4, Agmo, Cgref1, Ttpal, Gsk3b, Myo18b, Bag4, Ttc17, Adgrd1, Dop1a, Skic3, Twsg1, Slc1a4, Prss54, Edil3,
5730455P16Rik, Uap1l1, Utp20, Cpne8, Tor2a, Myo1d, Tmem19, Csrp1, Akap8l, Rrbp1, Rimoc1, Ccser2, Slc44a3, Kdm3a, Fbl, Efl1, Zfx, Dppa4, Mtmr3, Nr1h2, Vezf1, Klhl13, Abhd12b, Adam10, Bbx,
Rpusd3, Eci1, Tox, Polq, 6030458C11Rik, Cd68, Nfkbiz, Huwe1, Cenph, Tomm40l, D630045J12Rik, Drc12, Btrc, Snx6, Dnaja2, Ercc4, Rnf222, Bag5, Usp40, Osbpl5, Slc49a3, Gga1, Ackr2, Atg7, Mphosph9,
Slc27a3, Sts, Sclt1, Brs3, Vsig10l, Atg12, Arhgef10, H2-T23, Htr1f, Clhc1, Atxn1l, Rbm28, Wdr73, Kif26b, Myh15, Septin3, Cradd, Fbxo7, Polr2f, Med12, Nbn, Pkd1l1, Tspoap1, Col4a4, Ahcyl2,
Fcho1, Mroh5, Fbxo9, Gpcpd1, Bnc2, Slc43a3, Nrip3, Trim24, Tsc22d2, Kcnmb3, Plpp1, Ppp1cb, Afg1l, Ankrd22, Uimc1, Uba7, Ccdc102a, Thop1, Crnkl1, Slc45a1, Cenpi, Slc9b2, Bank1, Apaf1, Colec11,
Pcbd2, Rbms3, Mrps11, Snph, Kif5c, Ppp6r2, Chrna10, Iqgap1, Ndufaf5, Enpp2, P4ha1, Lat, Anks1b, Lta4h, Gucd1, Ankrd13d, Cyp4f14, Wwox, Doc2b, Ddx1, Atxn3, Cdk1, Smarce1, Prkd2, Angpt1,
Nckipsd, Ctps1, Zfp809, Gpr156, Frg1, Supt16, Slc35d3, Prrc1, Prpf18, Matr3, Notch2, Abca5, Stx2, Ccdc18, Mtmr12, Pdcd10, Smad4, Ube2i, Adgrg5, Senp2, Col25a1, Zfp362, Unc5a, Cdk14, Clnk,
Trim23, Ppp2r1b, Dtwd2, Mtbp, Grcc10, Casd1, Polr1d, Acsbg1, Gpr35, Katnb1, Mapk8ip3, Pcnt, Hmbox1, Spin1, Tekt3, Lamtor5, Tmprss13, Smg1, Ppfia1, Ttc21b, Akap4, Nfs1, Tmed10, Vnn1, Cdk5,
Dctd, Guk1, Map4k3, Mynn, Scn3b, Phf2, Tmx1, Hnrnpll, Cep97, Lamtor3, Dnah17, Dusp14, Mst1, Cenpq, Ghitm, Ldlrad2, Kpnb1, Rsad2, Noct, Stag3, Ptrh2, Gch1, P2ry2, Oga, Prps1,
Grik5, Serinc5, Upf1, Pcnx2, Inka2, Efhc2, Kcnh8, Pofut3, Rptor, Nrdc, Gm2a, Zfp518a, Zc4h2, Cdc5l, Zbtb34, Tbkbp1, Coro1c, Tigar, Zbtb39, Snf8, Dnaja4, Rab2a, Inf2, Ngdn, Efhd2,
Ddah1, Intu, Impdh1, Nap1l1, Klhl2, Dusp7, Pml, Crtc3, Ssc5d, Eya4, Adam19, Rhox10, Prpf19, Tmem41a, Ints9, Ptpn4, Lrrc39, Sat1, Ebf3, Tnrc6c, Vwde, Tcp11l2, Ebag9, Gk5, Mmd,
H6pd, Ppp2r5a, Adgre1, Psmb8, Firrm, Cd226, Spty2d1, Slc7a2, Prkdc, Ptgdr2, Acin1, Prok2, Add3, Pofut1, Lyzl6, Ssr1, Fsd1l, Sp4, Ceacam15, Araf, Rnf144a, Ryk, Gbe1, Gins1, Clec2h,
Qpct, Dhx32, Bnip5, Sema5b, Kif17, Top2a, Masp1, Zfp606, Gmcl1, Xrra1, Lars1, Nek3, Ccdc22, Kif11, Trerf1, Sar1b, Prr14l, Gne, Fgd4, Siral2, Tiparp, Ncoa1, Ulk3, Pi4kb, Cblc,
Ccdc9, Zbtb40, Gadd45a, Sh3rf1, Ccl22, Mef2c, Impa2, Rbbp4, G6pc1, Dlg4, Cep170b, Als2, Cstf3, Tcerg1, Slc25a19, Tulp3, Cd109, Abcf1, Cryzl1, Gdpd5, Tmx4, Slamf6, Dcp1a, Gngt2, Ago2,
Rsbn1l, Gpr155, 3110009E18Rik, Ehbp1l1, Aatf, Kifap3, Rigi, Pak2, Zswim8, Senp6, Nsmaf, Phf21a, Itsn2, Adipor2, Kif3c, Cdc20, Ptpre, Pofut4, Mterf1b, Sf3a3, Agbl5, Ptpdc1, Hdlbp, Zbtb35, Vav3,
Itgal, Egln1, Glod4, Troap, Panx1, Espnl, Myh9, Dpy19l1, Plcg1, Sh3glb2, Mta3, Suclg1, Acox3, Iws1, Styk1, Cep135, Oprm1, Gnb2, Rbbp6, Lrrfip2, Ccdc85a, Usp48, Tmem216, Fxr2, Amz1,
Trim66, Nxpe3, Elmod1, Rpl36, Hoxa1, Ndufaf7, Taf8, Chd9, Zfyve1, Pfkm, Ndfip1, Fip1l1, Prkaa2, Macrod2, Strip2, Zfpm1, Mier1, Acer3, Pdhx, Phpt1, Prdm15, Esr2, Apobec2, Clec12a, Casq2,
Sec11a, Exoc1, Rad21, Slc12a2, Cmbl, Clec16a, Pkhd1l1, Qrich2, Dync1i2, Pde6b, Insr, Naa11, Cimip2b, Slc35f2, Stk36, Tnfrsf1a, Herc2, Nmd3, Dpy19l2, Rassf3, Slc15a2, Herpud1, Sos2, Bcas3, Zfp560,
Myocd, Kif6, Asic4, Glul, Tmem175, Gpr68, Kansl1, Pde3b, Dnttip1, Tsr3, Upf2, Mpdz, Zw10, Tmtc4, Tmc6, Zbbx, Nmt1, Lipi, Hexd, Kif13a, Fam76b, Ubash3a, Rbm25, Socs3, Fignl1,
Mprip, Stx7, Carmil1, Ager, Psma7, Mmp2, Map3k14, Hdac9, Cyp2e1, Erich6b, B3gnt7, Phf14, Elac2, Ap1s2, Orc4, Magi1, Ddx43, Nelfcd, Pnpla8, Pten, Galnt2, Bace2, Trak2, Ilf3, Fbxo46,
Sult4a1, Zbtb16, Alyref, Acsl4, Fzd6, Traf7, Ube2r2, Fcho2, Col24a1, Depdc1a, Hsdl1, Fndc11, Evi5l, Dusp10, Papolg, Sec24a, Bod1, Unk, Daxx, Tbc1d1, Mast2, Dhrsx, Lrp6, Usp7, Bcl2l12,
Clcn6, Dock5, C2cd5, Styx, Lats1, Hdc, Ahi1, Hoxb3, Spc25, Tmem43, Nexn, Ube2j2, Ola1, Abca13, Cep295, Arid1b, Krt72, Kcnh7, Vwc2, Hivep3, Gbp2b, Pbk, Atp8b4, Armh4, 5031439G07Rik,
Tpm3, Lypd6b, Mark2, Tfrc, Mark3, Nrn1l, Crppa, Klrc1, Zfp512, Spata21, Rims1, Pdia2, Etfrf1, Slc16a4, Zfp12, Usp34, Rttn, Mknk1, Plcb4, Prdx5, Tmem214, Hipk3, Pth2r, Rad9b, H2-Ob
